congenital disorder of glycosylation type IIa
Caenorhabditis elegans, Alliance of Genome Resources disease annotations

A congenital disorder of glycosylation type II that has material basis in an autosomal recessive mutation of the MGAT2 gene on chromosome 14q21.3.

Identifier: DOID:0070253
Synonyms: Alkuraya syndrome; carbohydrate-deficient glycoprotein syndrome, type 2; carbohydrate-deficient glycoprotein syndrome, type II; CDG2A; CDG IIA; CDGIIA
Parent terms: is a congenital disorder of glycosylation type II; is a autosomal recessive disease; is a Metabolic Bone Diseases
Evidence codes: IEA electronic annotation

Associated genes (1):
- gly-20 (Alpha-1,6-mannosyl-glycoprotein 2-beta-N-acetylglucosaminyltransferase): implicated via orthology, IEA based on MGAT2 (Hsa), Mgat2 (Mmu)
